Organism: Candida dubliniensis CD36
Source: Gene Ontology annotations
Aspect: biological process
Evidence codes: IEA electronic annotation

Genes annotated directly (2):
- CD36_34770 (uncharacterized protein): acts upstream of or within, IEA
- KAR3 (Kar3p): acts upstream of or within, IEA

GO term: establishment or maintenance of microtubule cytoskeleton polarity
Any cellular process that results in the specification, formation or maintenance of polarized microtubule-based cytoskeletal structures.
Identifier: GO:0030951
Parent terms: is a microtubule cytoskeleton organization; is a establishment or maintenance of cytoskeleton polarity
